Organism: Schizosaccharomyces pombe
Source: PomBase single-locus phenotype annotations

Genes whose perturbation gives this phenotype (1):
- cdc20 (DNA polymerase epsilon catalytic subunit Cdc20): cdc20-deltaN (partial_amino_acid_deletion, Not assayed or wild type, Chromatin immunoprecipitation experiment) PMID:22718908

Phenotype: normal protein localization to chromatin distal to replication origin
A cell phenotype observed in the vegetative growth phase of the life cycle in which the localization of a protein to transcribed regions of chromatin is normal (i.e. indistinguishable from wild type).
Identifier: FYPO:0006732
Synonyms: normal protein localisation to chromatin distal to replication origin; normal protein localization to chromatin distal to replication origin during vegetative growth
Parent terms: is a normal protein localization to chromatin during vegetative growth
